# HMGB1-related brachyphalangy, polydactyly and tibial aplasia syndrome

Organism: Homo sapiens
Source: GenCC gene-disease validity submissions

Genes (1):
- HMGB1 (high mobility group box 1): moderate (autosomal dominant, ClinGen) PMID:17548469 PMID:36755093

Identifier: MONDO:0700354
